Organism: Mus musculus
Source: TargetScan Mouse
Method: predicted from conserved seed matches in 3' UTRs; 8mer sites are usually the strongest, then 7mer-m8 and 7mer-A1

Predicted targets whose best site is 7mer-1a (62):
- Abcc9 (ATP-binding cassette, sub-family C member 9)
- Actn1 (actinin, alpha 1)
- Agap1 (ArfGAP with GTPase domain, ankyrin repeat and PH domain 1)
- Amer2 (APC membrane recruitment 2)
- Ankrd17 (ankyrin repeat domain 17)
- Arfgap2 (ARF GTPase activating protein 2)
- Arhgap24 (Rho GTPase activating protein 24)
- Arhgef2 (Rho/Rac guanine nucleotide exchange factor 2)
- Atg16l2 (autophagy related 16 like 2)
- Atg2a (autophagy related 2A)
- Atp8b2 (ATPase, class I, type 8B, member 2)
- Bltp3a (bridge-like lipid transfer protein family member 3A)
- Cbfa2t3 (CBFA2/RUNX1 translocation partner 3)
- Ccnt2 (cyclin T2)
- Cnbp (cellular nucleic acid binding protein)
- Cngb3 (cyclic nucleotide gated channel beta 3)
- Dcaf5 (DDB1 and CUL4 associated factor 5)
- Dlx4 (distal-less homeobox 4)
- Eef1a2 (eukaryotic translation elongation factor 1 alpha 2)
- Emsy (EMSY, BRCA2-interacting transcriptional repressor)
- Fbxl16 (F-box and leucine-rich repeat protein 16)
- Fgf18 (fibroblast growth factor 18)
- Fhip2b (FHF complex subunit HOOK interacting protein 2B)
- Fxr1 (FMR1 autosomal homolog 1)
- Gfra1 (glial cell line derived neurotrophic factor family receptor alpha 1)
- Gm53 (predicted gene 53)
- Gm9930 (predicted gene 9930)
- Golga4 (golgin A4)
- Gphr (golgi pH regulator)
- Gtpbp2 (GTP binding protein 2)
- Hspa13 (heat shock protein family A (Hsp70) member 13)
- Hycc2 (hyccin PI4KA lipid kinase complex subunit 2)
- Il1rapl1 (interleukin 1 receptor accessory protein-like 1)
- Kcng3 (potassium voltage-gated channel, subfamily G, member 3)
- Kdm5c (lysine demethylase 5C)
- Lnpk (lunapark, ER junction formation factor)
- Map3k12 (mitogen-activated protein kinase kinase kinase 12)
- Mapre1 (microtubule-associated protein, RP/EB family, member 1)
- Mat2a (methionine adenosyltransferase 2A)
- Med19 (mediator complex subunit 19)
- Mmp14 (matrix metallopeptidase 14 (membrane-inserted))
- Mmp16 (matrix metallopeptidase 16)
- Mrrf (mitochondrial ribosome recycling factor)
- Ndnf (neuron-derived neurotrophic factor)
- Neurod2 (neurogenic differentiation 2)
- Nrg3 (neuregulin 3)
- Pomt2 (protein-O-mannosyltransferase 2)
- Prelp (proline arginine-rich end leucine-rich repeat)
- Rarg (retinoic acid receptor, gamma)
- Rnf11 (ring finger protein 11)
- Rnf13 (ring finger protein 13)
- Rorb (RAR-related orphan receptor beta)
- Scarf2 (scavenger receptor class F, member 2)
- Sdc3 (syndecan 3)
- Senp6 (SUMO/sentrin specific peptidase 6)
- Slc8a1 (solute carrier family 8 (sodium/calcium exchanger), member 1)
- Tbc1d1 (TBC1 domain family, member 1)
- Tifab (TRAF-interacting protein with forkhead-associated domain, family member B)
- Top1 (topoisomerase (DNA) I)
- Traf3 (TNF receptor-associated factor 3)
- Ttc19 (tetratricopeptide repeat domain 19)
- Zbtb20 (zinc finger and BTB domain containing 20)

Predicted targets whose best site is 7mer-m8 (123):
- Opcml (opioid binding protein/cell adhesion molecule-like)
- Slc43a1 (solute carrier family 43, member 1)
- Slc1a1 (solute carrier family 1 (neuronal/epithelial high affinity glutamate transporter, system Xag), member 1)
- P4ha1 (procollagen-proline, 2-oxoglutarate 4-dioxygenase (proline 4-hydroxylase), alpha 1 polypeptide)
- Nup50 (nucleoporin 50)
- Loxl4 (lysyl oxidase-like 4)
- Kcnh7 (potassium voltage-gated channel, subfamily H (eag-related), member 7)
- Xbp1 (X-box binding protein 1)
- Ndrg3 (N-myc downstream regulated gene 3)
- Rasal2 (RAS protein activator like 2)
- Syn1 (synapsin I)
- Nkpd1 (NTPase, KAP family P-loop domain containing 1)
- Brms1l (breast cancer metastasis-suppressor 1-like)
- Klhl28 (kelch-like 28)
- Grin2a (glutamate receptor, ionotropic, NMDA2A (epsilon 1))
- Marchf3 (membrane associated ring-CH-type finger 3)
- Frmd3 (FERM domain containing 3)
- Tmem245 (transmembrane protein 245)
- Gdf2 (growth differentiation factor 2)
- Abhd6 (abhydrolase domain containing 6)
- Commd7 (COMM domain containing 7)
- Sesn3 (sestrin 3)
- Ttll4 (tubulin tyrosine ligase-like family, member 4)
- Srrm4 (serine/arginine repetitive matrix 4)
- Thbd (thrombomodulin)
- Spc25 (SPC25, NDC80 kinetochore complex component, homolog (S. cerevisiae))
- Cntnap2 (contactin associated protein-like 2)
- Vasp (vasodilator-stimulated phosphoprotein)
- Aff4 (AF4/FMR2 family, member 4)
- Nr1i3 (nuclear receptor subfamily 1, group I, member 3)
- Ap5b1 (adaptor-related protein complex 5, beta 1 subunit)
- Dennd4a (DENN domain containing 4A)
- Gng10 (guanine nucleotide binding protein (G protein), gamma 10)
- Lpl (lipoprotein lipase)
- Ppp1r3c (protein phosphatase 1, regulatory subunit 3C)
- Abhd15 (abhydrolase domain containing 15)
- Ctnna3 (catenin alpha 3)
- Hdac4 (histone deacetylase 4)
- Gigyf1 (GRB10 interacting GYF protein 1)
- Capn6 (calpain 6)
- Dbndd2 (dysbindin domain containing 2)
- Tent4a (terminal nucleotidyltransferase 4A)
- Lamtor3 (late endosomal/lysosomal adaptor, MAPK and MTOR activator 3)
- Pik3c2a (phosphatidylinositol-4-phosphate 3-kinase catalytic subunit type 2 alpha)
- Rdh14 (retinol dehydrogenase 14 (all-trans and 9-cis))
- Hdgfl3 (HDGF like 3)
- Chst2 (carbohydrate sulfotransferase 2)
- Sdhd (succinate dehydrogenase complex, subunit D, integral membrane protein)
- Xirp2 (xin actin-binding repeat containing 2)
- Syt14 (synaptotagmin XIV)
- Rassf10 (Ras association (RalGDS/AF-6) domain family (N-terminal) member 10)
- Sp1 (trans-acting transcription factor 1)
- Fastkd2 (FAST kinase domains 2)
- Fat3 (FAT atypical cadherin 3)
- Enah (ENAH actin regulator)
- Tmem164 (transmembrane protein 164)
- Prpf4b (pre-mRNA processing factor 4B)
- Tmem233 (transmembrane protein 233)
- Camk2n1 (calcium/calmodulin-dependent protein kinase II inhibitor 1)
- Trmt9b (tRNA methyltransferase 9B)
- Atp2b3 (ATPase, Ca++ transporting, plasma membrane 3)
- Rprd1b (regulation of nuclear pre-mRNA domain containing 1B)
- Gm20503
- Slc52a2 (solute carrier protein 52, member 2)
- Tbc1d10a (TBC1 domain family, member 10a)
- Lrp11 (low density lipoprotein receptor-related protein 11)
- Rnf222 (ring finger protein 222)
- Csmd3 (CUB and Sushi multiple domains 3)
- Cav1 (caveolin 1, caveolae protein)
- Zfp644 (zinc finger protein 644)
- Stc2 (stanniocalcin 2)
- Gltp (glycolipid transfer protein)
- Itpr2 (inositol 1,4,5-triphosphate receptor 2)
- Etv1 (ets variant 1)
- Gm9938 (predicted gene 9938)
- Sfpq (splicing factor proline/glutamine rich (polypyrimidine tract binding protein associated))
- Exoc6b (exocyst complex component 6B)
- Lrrc14 (leucine rich repeat containing 14)
- Lingo1 (leucine rich repeat and Ig domain containing 1)
- Sox9 (SRY (sex determining region Y)-box 9)
- Lox (lysyl oxidase)
- Csnk2a1 (casein kinase 2, alpha 1 polypeptide)
- Cept1 (choline/ethanolaminephosphotransferase 1)
- Cenpb (centromere protein B)
- Thsd7b (thrombospondin, type I, domain containing 7B)
- Mpdz (multiple PDZ domain crumbs cell polarity complex component)
- Nrip3 (nuclear receptor interacting protein 3)
- Rims3 (regulating synaptic membrane exocytosis 3)
- Slc4a3 (solute carrier family 4 (anion exchanger), member 3)
- Gpc4 (glypican 4)
- Arcn1 (archain 1)
- Zfp142 (zinc finger protein 142)
- Hipk3 (homeodomain interacting protein kinase 3)
- Atosb (atos homolog B)
- Nectin3 (nectin cell adhesion molecule 3)
- Slc43a2 (solute carrier family 43, member 2)
- Nt5c2 (5'-nucleotidase, cytosolic II)
- Calr (calreticulin)
- Mtx3 (metaxin 3)
- Gnai2 (G protein subunit alpha i2)
- Foxf2 (forkhead box F2)
- Prkd3 (protein kinase D3)
- Rhod (ras homolog family member D)
- Appl1 (adaptor protein, phosphotyrosine interaction, PH domain and leucine zipper containing 1)
- Mllt6 (myeloid/lymphoid or mixed-lineage leukemia; translocated to, 6)
- B3gat2 (beta-1,3-glucuronyltransferase 2)
- Akap6 (A kinase anchor protein 6)
- Kat7 (K(lysine) acetyltransferase 7)
- Ncoa3 (nuclear receptor coactivator 3)
- Ubr7 (ubiquitin protein ligase E3 component n-recognin 7 (putative))
- Ap4m1 (adaptor-related protein complex AP-4, mu 1)
- Clint1 (clathrin interactor 1)
- Tgm2 (transglutaminase 2, C polypeptide)
- Siglec1 (sialic acid binding Ig-like lectin 1, sialoadhesin)
- Ubtd2 (ubiquitin domain containing 2)
- Kpna6 (karyopherin subunit alpha 6)
- Ccdc24 (coiled-coil domain containing 24)
- Kif26b (kinesin family member 26B)
- Hnrnpu (heterogeneous nuclear ribonucleoprotein U)
- Lin28b (lin-28 homolog B)
- Rev3l (REV3 like, DNA directed polymerase zeta catalytic subunit)
- Mtdh (metadherin)
- Epha4 (Eph receptor A4)

Predicted targets whose best site is 8mer (263):
1700016H13Rik, 2510009E07Rik, 4931414P19Rik, Acot9, Acss3, Actr3, Actr5, Adarb2, Adcy1, Adora2a, Aebp2, Aff2, Ankrd44, Ankrd6, Arhgap6, Arhgef17, Astn1, Atp10a, Atp1a4, Atp6v0d2, Atxn7l3, BC106179, Bcor, Bnc2, Brcc3,
Btla, Cab39, Cacng2, Camk2d, Cbx5, Ccdc59, Ccpg1, Cd44, Cd86, Celf3, Cep72, Cfap44, Chd2, Chic1, Chml, Chordc1, Churc1, Cnot9, Cntn2, Commd1, Cracd, Cramp1, Creb1, Crebbp, Crebrf,
Csnk1g3, Cxcl5, Cyria, Dand5, Dclre1b, Ddx54, Desi2, Dkk3, Donson, Dpysl4, Dusp1, Dyrk1b, Ebf3, Eef1akmt2, Efnb2, Eif4a2, Elovl4, Enpp2, Ephb2, Evl, Exd1, Fam120c, Fam168a, Fbn2, Fbp1,
Fbxl14, Fhip2a, Fnbp1l, Foxo4, Frrs1l, Frzb, G3bp2, Gabpb2, Galnt13, Gc, Gcc2, Gdf7, Gm17590, Gm20489, Gm614, Gpr146, Gpr173, Gprin3, Gspt1, Gtf2b, Hcn4, Higd1b, Hmg20a, Hmgcr, Hoxa9,
Hoxc4, Htr2c, Id1, Ier5, Igf1, Igf1r, Igf2bp1, Igfbp5, Il15, Insyn2b, Ipo7, Jade1, Jag1, Jund, Kat2b, Kcnd3, Kcnj16, Kdm2a, Kdm3b, Kdm5a, Kdm6b, Klf9, Krr1, Krt7, Lamc3,
Leng8, Lgals4, Lgi1, Lpcat2b, Lrp2, Lrp4, Lrrc75b, Lsm11, Lzic, Mafa, Map7d3, Marchf6, Mark4, Mbnl1, Mbtd1, Med12l, Mettl14, Mfng, Mknk1, Mlec, Mmgt1, Mms19, Mplkip, Mrpl35, Mrto4,
Ms4a2, Msn, Mtmr1, Nacc1, Nasp, Ncoa1, Ndst4, Nek4, Nepn, Nf1, Nfia, Nhlh2, Nifk, Nqo2, Nrip1, Nsrp1, Nudcd3, Nup153, Oma1, Otud7a, Oxgr1, Pabpc4l, Paip2, Pcnt, Pcnx1,
Pdgfb, Pdzd11, Pgap1, Pgm2l1, Pik3c3, Pikfyve, Pkp4, Pla2g12b, Preb, Ptn, Ptp4a2, Ptpra, Pygo2, R3hdm1, Rab21, Rabgap1l, Rbm15, Rbm47, Relch, Rffl, Rfwd3, Rnf170, Rptor, Rrp8, Rspo2,
Rspry1, Rtn4, Samd5, Serpina12, Sesn2, Sh3pxd2b, Shisa7, Slc1a2, Slc22a21, Slc25a25, Slx4ip, Smad5, Smg1, Smyd3, Snx30, Sp4, Spidr, Spryd4, Srcap, Stag2, Tbc1d10b, Tbrg4, Tceanc, Tcf20, Tenm2,
Terb2, Tfdp2, Tgfb1, Tktl2, Tlk2, Tmed3, Tmem108, Tmem263, Tmem60, Tmem8b, Tmod2, Tnfrsf13c, Tnks, Tpd52, Trhr, Trim56, Trim72, Tsku, Ttc9c, Ubap2, Ube2z, Ubn2, Urm1, Utp3, Vezt,
Wdr35, Whamm, Wt1, Xpo4, Ythdf2, Ywhab, Yy1, Zbtb40, Zc3h4, Zfp652, Zfp746, Zfp786, Zfp800

microRNA family: miR-670-3p
